Organism: Homo sapiens
Source: Harmonizome dataset GO Biological Process Annotations 2025
Set type: biological process
Association: gene-biological process associations from curated gene annotations
Measurement: association by literature curation

Genes (8):
HSPB1 KIF5A KIF5B KIF5C MAPK8IP3 METAP1 MPP2 RAB27B

Set: protein localization to presynapse
Link: http://amigo.geneontology.org/amigo/term/GO:1905383
